# tetrahydrofolylpolyglutamate synthase activity

Organism: Dictyostelium discoideum
Source: Gene Ontology annotations
Aspect: molecular function
Evidence codes: IBA biological aspect of ancestor; IEA electronic annotation

Catalysis of the reaction: ATP + tetrahydrofolyl-(Glu)(n) + L-glutamate = ADP + phosphate + tetrahydrofolyl-(Glu)(n+1).

Genes annotated directly (1):
- folC (folylpolyglutamate synthase): enables, IEA; IBA

Identifier: GO:0004326
Synonyms: folylpolyglutamate synthase activity
Parent terms: is a acid-amino acid ligase activity
